HSD10 disease, neonatal type
Homo sapiens, GenCC gene-disease validity submissions

Identifier: MONDO:0018323

Genes (1):
- HSD17B10 (hydroxysteroid 17-beta dehydrogenase 10): supportive (x-linked, Orphanet) PMID:22127393
